Organism: Caenorhabditis elegans
Source: WormEnrichr library GO Molecular Function GeneRIF Predicted zscore
Set type: genes predicted for the term from their co-expression with genes already linked to it

Genes (200):
adpr-1, ama-1, ani-1, apc-1, apc-17, apr-1, arid-1, athp-1, athp-2, atl-1, atm-1, attf-3, B0511.12, bltp-2, btf-1, C09D4.4, C10G11.6, C32D5.10, C50F2.2, cand-1, cbd-1, chc-1, cip-2A, citk-2, clk-2,
cmtr-1, cogc-1, crml-1, D1044.6, daf-2, dcaf-1, depd-5, dgk-4, dhc-1, dhhc-8, dna-2, dock-11, dog-1, duo-1, ecps-1, eel-1, efa-6, emb-4, emb-5, F25G6.9, F26F2.7, F26G1.1, F41H10.3, F45F2.10, F54B3.1,
fcho-1, gcn-2, gex-3, gld-4, glp-1, gsox-1, H05L14.2, hcp-1, hecd-1, him-1, hrde-1, hrpu-1, hum-2, icp-1, imb-3, inpp-4B, ints-1, ints-2, isw-1, K12D12.5, kin-4, klp-19, lat-1, let-363, let-711,
let-765, lex-1, lin-13, lin-36, lpd-3, lst-6, luc-7L3, M03C11.3, M04F3.5, M106.2, maco-1, magu-1, mask-1, mel-28, met-2, mip-2, mrck-1, mre-11, mrp-7, msh-6, mtm-10, mtm-3, mut-7, nefr-1, nmy-2,
npp-10, npp-12, npp-14, npp-21, npp-3, npp-6, npp-7, npp-9, nte-1, par-3, par-4, picd-1, pis-1, pold-1, pole-1, polq-1, ppm-1.D, pqn-20, pqn-59, pqn-87, prp-8, psme-4, ptc-1, R06F6.8, R119.1,
rbc-2, rbm-26, rga-3, rga-4, rict-1, rig-4, rin-1, rme-8, rmh-1, rod-1, rrf-3, rtel-1, sas-1, sax-7, scc-2, scc-3, scpr-1, sel-5, sep-1, set-16, sin-3, sinh-1, slmp-1, smc-3, smc-4,
smc-6, snf-6, snpc-4, snrp-200, spt-5, sqv-5, srgp-1, ssl-1, sumv-1, sur-2, T11G6.5, T19B4.5, T23H2.3, T24B8.7, taf-6.2, tbc-9, tbcd-1, tftc-1, tim-1, tmem-131, top-2, top-3B, tra-2, trr-1, uba-2,
ubr-1, ubr-4, ubr-5, unc-40, unc-71, vab-1, vps-11, W04A8.6, wnk-1, xpd-1, xpo-1, Y34D9A.7, Y35H6.3, Y41D4B.4, Y48G1C.8, Y50D7A.8, Y53F4B.9, Y56A3A.16, Y59A8B.21, Y71G12B.13, Y79H2A.3, zfr-1, ZK688.5, ztf-20, zyg-9

Set: DNA-dependent ATPase activity (GO:0008094)
